Organism: Homo sapiens
Source: DisGeNET, all sources
Class: Disease or Syndrome

Score below 0.1, mostly text-mined (9):
LBR SRY NLGN4Y NLGN4Y-AS1 ARSD IHH PML RARA RPS4Y1

Disease: 47, XYY syndrome
UMLS: C3266843
